# endonucleolytic cleavage of tetracistronic rRNA transcript (SSU-rRNA, LSU-rRNA, 4.5S-rRNA, 5S-rRNA)

Organism: Arabidopsis thaliana
Source: Gene Ontology annotations
Aspect: biological process
Evidence codes: IMP mutant phenotype

Endonucleolytic cleavage of a pre-rRNA molecule originally produced as a tetracistronic rRNA transcript that contains the Small Subunit (SSU) rRNA, Large Subunit (LSU) the 4.5S rRNA, and the 5S rRNA in that order from 5' to 3' along the primary transcript. Primary ribosomal RNA transcripts with four genes, in this order, are produced in the chloroplasts of vascular plants. Note that the use of the word tetracistronic refers only to the number of mature rRNA molecules which will be produced from the primary transcript and ignores tRNAs that may also be present within the primary transcript.

Genes annotated directly (1):
- MORF2: acts upstream of or within, IMP PMID:12678554

Identifier: GO:0002103
Parent terms: is a rRNA processing
